Organism: Sus scrofa
Source: Gene Ontology annotations
Aspect: cellular component
Evidence codes: IEA electronic annotation

Genes annotated directly: part of, IEA (4):
COL6A5, COL6A1, COL6A6, COL6A3

GO term: collagen type VI trimer
A collagen heterotrimer containing type VI alpha chains in alpha1(VI)alpha2(VI)alpha3(VI) trimers; type VI collagen triple helices associate to form beaded fibrils.
Identifier: GO:0005589
Parent terms: is a von-Willerbrand-factor-A-domain-rich collagen trimer; is a extracellular protein-containing complex; part of collagen beaded filament
